Organism: Mus musculus (genes given as human orthologs)
Source: Harmonizome dataset Allen Brain Atlas Adult Mouse Brain Tissue Gene Expression Profiles
Set type: tissue
Association: gene-tissue associations by differential expression of gene across tissues
Measurement: gene expression by in situ hybridization

High expression (1485):
LRRC19, CLNK, MRPL41, DNMT3L, DDX6, PCDH10, TMEM68, FBRSL1, ZFP36L2, SERPINA5, ABI1, CFAP77, IFT70A, TBK1, C1QTNF6, UBD, AKAP7, AIPL1, GRK4, ADGRF4, HSPH1, TRIM6, ADAM7, SPRED1, DOK3,
USP27X, DMRTA1, VAMP5, DDX50, SLC22A2, KIF16B, LRIG3, CAPSL, TRUB2, SFRP4, OGA, NMUR2, DENND4C, POLR1H, TSSK2, FGFBP1, PLD4, CCDC146, SRD5A1, KCNU1, PPP3R2, KCNK6, LDHA, UXT, ECHDC2,
SSB, HAS2, NBEAL2, DECR2, RORC, CA1, FREM2, POP7, ALDH3A1, KLHL32, FAM234B, SPATA25, DMRT1, ZNF385A, FIGLA, PIGB, AGL, NOL4, RUFY2, UBE2D3, SCHIP1, EEF1AKMT2, TCTN2, DHX9, STAU2,
MRPL16, NUBPL, DCST1, SYF2, MAPK8IP3, SMCO2, SELP, ASTN1, KCNMB2, CST6, MED30, MYOT, UBE2E3, DDX20, BMP2K, ENDOG, GLB1L3, SSNA1, TICAM1, ATM, TBX22, BIVM, SARS2, DUOX1, CDKN2A,
TIMM13, C1orf52, TUBAL3, NEUROG2, SMIM23, KCNG2, BEST1, SLC2A8, IGSF1, GEMIN6, DDX3Y, ZNF14, MSLN, ADCY2, SAMD12, NAPEPLD, ZNF354B, GXYLT1, DNAJC13, GDPD4, OTUB2, ARL14, SETDB1, TFPI2, GALNT7,
PSMC3, PCDHGA11, TNFSF4, GPR141, TAF12, CLEC10A, INAVA, UPP2, POLH, OR52I2, IPO5, PCDHA2, SEPTIN9, HSPG2, AMD1, OSGEPL1, MAP4K1, EMC2, SH3GLB2, ISY1-RAB43, LOXL4, TOR1AIP1, OGFOD2, FHOD3, CHRNA1,
TNNC1, OXGR1, UGT2A1, LBR, ZMYND15, SLC35D1, PEDS1, PLPP7, SPATA22, VWCE, ZNF394, DHX16, CCNYL1, FER1L5, SH3TC2, NME6, FCRL5, MRPL50, TRMT1L, STRN4, NEU1, MIPOL1, KIF11, A3GALT2, HPSE2,
MED22, GNL1, KANK1, FCER1G, PJA1, ALKBH1, FARP1, TM4SF5, SLC12A5, DISP3, NFXL1, SIRPB1, DMAC2L, RIMBP2, KCNH6, FCHO1, CERS3, OIP5, PPP1R12A, SRD5A2, TES, DUSP7, CIAO2A, PM20D2, GARIN5A,
NID1, DTNA, HLTF, RB1CC1, FRY, BFSP2, LYZL1, GK5, COPZ1, CHRNE, MEA1, NDUFAF8, BOLA1, YTHDC1, TNF, ARMC2, PPP6C, KDM4D, SPCS1, OPHN1, SLCO1A2, RALGAPB, GANAB, TRIM10, SLC7A7,
ARRDC5, SCAMP5, CXXC1, GABRR1, SKIC8, H2BC7, PMEPA1, TBC1D12, SIN3B, ATP6V0C, CRABP1, RAD23B, DSG1, ASCC3, TMPRSS15, FBXO47, PP2D1, NSD3, HIVEP3, TMEM215, SMC4, ZNF524, PPARA, TESK1, GIMAP8,
KLRB1, PRDM2, TRERF1, RBFOX2, STMND1, MOV10L1, AMBP, HKDC1, RAB33A, DLGAP2, DHX57, NUP210L, ADAM10, E4F1, USP37, LRMDA, WDR26, FCGR1A, NTRK3, OR7C1, WDR33, MYOCD, PIN1, ACO1, KALRN,
TTYH1, GSTM1, EPC1, NUDT15, STRAP, HSD17B1, ADAMTS13, FAM32A, NUDT3, SLC26A4, ZNF786, CDKN2B, CTTNBP2NL, BOD1, EFNA4, PCDHA10, ORMDL2, OAZ1, SDHB, HAPLN2, PTPRH, PPP1R35, WDR25, WDR17, SLC1A7,
VAPA, TAS2R10, PPIL4, CLEC1A, EXT2, CFAP299, NLGN3, BCL2L13, SMPX, RPL17, CDKN3, GML, RAPGEF5, STON2, PTP4A3, NRTN, ABI2, OR52B2, STOM, LSR, LRRC66, SUSD5, UPF3A, GLT8D2, SLC22A6,
MGAT3, ATP6V0D1, KIAA0040, NEIL2, PTPN2, C1orf162, LOC101929327, CSGALNACT1, C5AR2, DMXL2, C5orf46, TCEAL7, KIAA1549L, CHSY3, WDR45, VPS50, CDK2AP2, KIF4A, FZD10, MAPK1, TDRD6, PTPN1, LIG4, FBH1, BRPF3,
EFCAB6, PPP1R26, DOCK2, ALDOB, KRT36, MYH13, FBXL7, ADGRB1, CARNMT1, C12orf57, SLX9, NOXRED1, SCIN, KIFBP, KLHL42, ELP1, WASF1, ZNF182, GON4L, BPIFA2, DDX18, MMP21, NPLOC4, FBXW7, CAPN5,
METAP1, NCCRP1, IFRD1, BARD1, KIF21B, CACNA1B, EPHX4, GPATCH2L, PARP16, PROS1, ASB15, PTX3, TTLL1, TRAF4, ZSCAN21, PUS10, USP22, NLRP9, PRRG1, ORC2, POLR1D, LRRC30, PGK1, FMN2, ARSI,
PPP1R3B, ZNF365, FANCC, CD3G, SERPINA11, EEPD1, ESPNL, LCN2, TUSC1, MAGI2, GUF1, SRSF9, OR4K5, SLC38A11, CDK9, TCEA3, GUCY1A2, MVP, RTF1, CALHM6, AGO1, MST1, MRAS, NLGN1, OBI1,
ZBED5, ATL1, FIRRM, SRR, MAP2K2, OTOP2, RANBP9, ADAM12, IPO7, ENTPD8, NXPE4, C1D, B3GNT3, ARHGAP42, ANKRD17, HNRNPR, KIF24, SEBOX, ZNF516, TNFAIP2, CACNA2D1, ENO1, RPL27, GPX2, GRK3,
COCH, ATG9B, CMTM2, NHLH1, POLK, DDR2, RPS6KA2, ZMYM2, OTOF, GK, YDJC, RGS18, GADD45G, BRDT, COG3, RBM5, ABHD8, LRRC41, IL1RN, OSCP1, LDLRAD3, MACO1, RUFY4, PLA2G4E, WWP2,
FUT7, TAS2R31, SPTAN1, MLLT11, SLC6A14, PNRC2, LCN10, NLRP4, PLPP5, CLDN9, TMEM54, OSBPL2, TPR, COX4I2, SLF1, CETN1, RAPSN, CHMP7, TAS2R40, TRIM63, CLEC18B, AHDC1, AGBL3, ABR, CGGBP1,
ACTR1A, CHMP2A, CDC50A, MAN2B2, ADRM1, IQCK, LARP6, CDK13, IFI16, ELP4, RPL7L1, POU2F2, CEP128, DLC1, CR2, CDK10, ZFYVE26, ATG4A, ATP9A, CDK15, SLCO4C1, KCND1, MLIP, CLEC7A, FTH1,
TCEANC, CEBPD, EIF1AY, PCDHGC5, PNPLA5, TM7SF3, MCOLN3, UBR3, PEX11A, SORT1, FUBP3, AHCTF1, CEP20, LARGE2, NOS3, TMEM63C, DCX, CLP1, SH2D6, NHLRC3, PIM2, CD2, ZNF697, FECH, PIERCE1,
ADRA1D, CSPG5, DHX38, MIER1, EPOR, KDM5B, ACTN1, PPP1R16A, SUSD4, RAC3, ZDHHC17, IRF2BP1, LZTFL1, UBTF, PPRC1, SCGB3A1, DNAJC19, KCNB2, CHRNA9, HEPHL1, VAC14, BDP1, PBK, GATA5, GSDMA,
POF1B, PRPS1L1, NLRP6, CAP2, MYH10, BAK1, SIX6, CPSF1, METTL27, RBM45, ZNF251, ARFGEF1, CDT1, TECPR2, CNTN4, MAP3K14, KRT75, BICDL2, LINGO2, SH2D7, KCNT2, RNF169, AMPD1, MAMSTR, DPP10,
CTNND2, MATN2, RBPMS, OR1L6, STMN2, KRI1, RTL6, PRAG1, MAN1C1, RLIG1, CFAP95, UTP15, RAB44, EPHA3, NME8, HEXIM2, SNW1, SLU7, TMEM114, TRIM32, ENDOU, ZP2, TMED9, JAK2, SIAH1,
NME7, GABRR2, CLRN3, MPDZ, ARFGEF3, HOXA7, IL4I1, SULT6B1, KIRREL2, GREB1L, EIF5B, PIP5K1A, ERICH3, TRMT2B, CNRIP1, ENPP4, PIGX, LOC730159, TFEC, EP300, LTK, AQP7, GJB4, TMEM50A, GRK5,
C14orf180, SLC12A1, IRAK1BP1, GSX2, SUN3, CYSLTR2, SEMA4D, TBX10, MMP16, NMNAT1, RNF138, IDS, NUBP2, AHR, PGLYRP3, CYFIP2, HADH, TRAPPC6A, LDLRAD4, EVI5, TSPAN5, PTGS2, DXO, PLCD3, GNL3,
MIDN, DOHH, MPHOSPH10, AIP, UPF3B, NFKB2, ITGB3BP, ATP6V1E1, UGT2A2, RUFY1, COX15, EIF2A, LYPD5, NWD2, SLC23A3, CATSPERD, FABP6, MYF5, ST6GAL2, UBTD2, ESYT2, BRINP2, SKP2, CCT6B, LPAR3,
ADGRL1, BCL2A1, BTAF1, WDR70, RPE, TMEM185B, MFGE8, LIPT1, ATP5MC1, SLC9A9, KBTBD12, TRAPPC3L, DPP4, SLC13A2, FHIT, TMED6, QRFPR, HNRNPK, OTULINL, SLC22A14, POT1, TERB1, SLC35F5, C1orf53, CEACAM20,
GRXCR1, BRSK2, ACBD7, CCDC27, MAPK12, FCN1, SIRPA, HIPK3, ACOT1, CDC37, LAMA4, ATR, ARC, LZTR1, PDHA1, NIPA2, NT5C3A, HOXA6, PTPN21, NIT1, SRSF10, SPATA31G1, IER3, PRR14, CENPO,
MGAT5B, KPNA1, MSH5, SGSM2, EFNA3, NABP1, UTP25, ALPK3, ALAS2, LACTB2, SOX6, PCDHA13, SCP2D1, CLPB, IL21R, SRPX, ZNF511, EPB41L2, NEDD1, NMB, ANKDD1B, AMTN, CLEC4A, MAGEB18, IBSP,
EGR2, CFAP20DC, GDF2, NCAM2, CPSF2, TERB2, TPRG1, RCOR1, PSME3, LBX1, MEGF9, UQCC2, PDE8A, TOMM40, RASEF, JAK1, GSTM2, HCAR2, MAP2K3, GKN1, RFLNB, LRATD1, USP28, RNF7, MYDGF,
SNAPC4, ZSWIM8, MARCHF11, SSU72, VPS45, MBNL2, PTPRK, ZNF266, UNC13B, KCNG3, ORMDL1, CRYGD, WNT5A, IER5L, MAP2K4, CLIP1, ARHGAP1, GPR183, STX7, DAZ2, ATP6V0B, SPATA46, PITPNM2, MYOD1, VPS8,
RAB2A, DPH2, HOXB4, TNKS2, ENY2, DRP2, BPI, SLC22A8, DIS3L2, SLFN12L, FTMT, PDGFB, MARCHF1, ALPK2, POU4F3, PUM1, NOCT, SLC6A2, ITLN1, MTMR12, SMAD9, SYT16, KARS1, INTS2, PIBF1,
PLEKHA5, LGSN, TSN, SEC61A1, MRPS34, GOLGA4, FAM171B, ARID5A, ATP8A1, SYT17, GPAT3, ROR1, MRNIP, SLC34A3, TRMT10A, CACNG1, DUSP18, HOXD4, FSTL4, FRAS1, TMEM266, ARHGEF16, SPINK8, NQO1, SPG21,
MEF2D, CRYBB3, OR51D1, MYO3A, LYSMD4, CACTIN, GATC, RRAGD, CSF2RA, CSNK1A1, KDM5C, PAX7, REG1B, RAP2A, HAUS2, FCGR2A, CTU1, PDE4DIP, SP6, RAD50, RAB12, ELAPOR2, BTG2, CCL5, TUBGCP2,
STUM, OC90, DACT2, FAM162B, CKLF, FOXF2, FRAT2, ALDH1A3, FILIP1L, SLC26A5, GIPC1, ITGAL, EXOC3L4, FAAH, PRRG3, CACNG3, USP53, P2RY14, PPP3CC, AKAP14, CDH5, HNRNPH2, SCN2A, DENND1A, RNF43,
FBXL9P, KIF17, EXD2, MED23, TIGD4, LOC101929469, RHOF, WNT2, ZMYM5, OR4Q3, BAP1, MARVELD1, TPI1, ANKRD39, STRA13, PTH, NAALAD2, DNAL1, MTFP1, CFP, MCL1, GHDC, JMJD1C, SHC4, RPL27A,
CIB4, FAT4, RASAL1, MXD1, STON1, LAS1L, DMTF1, TNS4, GPR26, CYB5A, ZDHHC7, CRIP1, HEY1, RBM28, GABBR1, FFAR4, CTRC, PIGG, RRM1, RPF2, BCDIN3D, SYNPR, TNIK, MARCHF3, ABHD14A,
TMTC3, NGEF, OOSP2, PDE1C, ZNHIT2, SMNDC1, FOSB, RSPH4A, TBX3, IKZF4, PKN1, CCBE1, PTPRB, PRDM1, L3HYPDH, BCR, PALMD, WHR1, MSS51, SAR1A, KIAA0753, IL1A, FRZB, NOS2, TM9SF1,
MIB1, RBM7, HNRNPH1, MXD4, PCBD1, PFN4, SRD5A3, NDFIP2, LIPF, TBC1D21, EXTL1, TLK1, DNAJC11, SBNO1, SCGB1A1, SERTAD1, SYCP2, KNL1, KMT2E, ERI1, COX7A1, RNF186, MUC15, PIK3R6, WDR82,
TXNDC17, C18orf32, PLEKHM2, LVRN, USP46, MORN5, NCAN, LRIT1, KCNQ1, MLST8, LRRC25, SENP1, SNAPC2, HAUS5, PI4K2B, LDB1, F11, PRPF18, ARID5B, FGF16, XKR4, MCTP1, KLHL20, DOCK8, ANKRD6,
LDHC, PTER, CDC27, OAS2, MARCHF4, EFHC2, RAB11FIP3, SPSB3, ID3, MXD3, SEC11A, CYP2F1, C6orf62, PCDHA4, LRRTM3, GBP3, MZF1, ETFBKMT, NAA25, CCL11, NMT1, CD48, ZNF565, KMO, GFRA2,
GRB2, PKMYT1, MTARC2, FRMD6, AFDN, C6orf163, RACK1, SLC45A2, APOL2, HACE1, CEP15, SLC30A3, TMEM119, TEKT3, ACYP1, PPIB, PDLIM1, H3C15, SLC35D2, ITGA2B, GLS, CASQ1, ELAVL1, HYAL4, DPP3,
C3orf18, KCTD4, FST, CYP27B1, PRSS45P, CLTRN, CYP24A1, COL4A4, CTNND1, CACFD1, MUSTN1, VIPR1, CFAP58, VPS33A, SZRD1, CBX6, ZC3HAV1L, CAB39, PAPOLG, RBM10, BMP2, DNAI2, HES5, MAPK10, FZD2,
TADA3, FPR2, CSNK1G1, FGFR1OP2, LSP1, ACVR1C, SYCE3, CHST14, SIDT1, MCM9, TBC1D5, SUPT4H1, PISD, MAN2C1, SERPINB13, SIM1, PPM1H, ASIC3, GFER, KDM2B, METTL9, C4orf36, INHBE, PPP1R3D, IQCF1,
YPEL4, BPIFA1, ZNF778, TREML1, ENC1, CEP89, ATF5, SCN3A, SAG, BLVRB, TDRD5, HIVEP2, METTL5, TP53, ASB12, HES2, FBXO25, KANK3, CHMP6, OR10W1, CHST15, KCNK4, CUX2, SEZ6L, ADAMTS16,
VPS54, CHD1, AJAP1, GKN2, GPRC5A, ACVR1B, RAB22A, CCDC175, DCTN4, KLHL22, MYEF2, MTR, LMNA, OR4C45, CLCA4, XIRP1, SLC5A12, DYRK1A, TPD52, NUMB, GARNL3, PTPRO, PUS3, PMM1, ARMC10,
INSC, ANKRD33B, LMLN, CDH16, ARHGAP32, HHAT, VHL, HOXC9, HFM1, SMAD3, SLC22A4, DYNC2I1, DAPP1, MAN1A2, S100A6, KEL, RHPN1, CCDC182, PPP1CA, CACUL1, HOXC12, BNC1, LLPH, CLK4, TTYH3,
RAB6A, ECI1, LRRK1, CALHM5, UBL4A, PTBP2, HPS6, RANBP17, NFRKB, ERC2, LZTS3, IL36R, UVRAG, PIN4, CHAC1, TIMP2, STRN, MAN1A1, ATXN7L1, RAPGEF2, PADI1, CD2BP2, OSTM1, CES5A, HBEGF,
VRTN, NDEL1, AP5B1, FBXO22, KIAA0825, COMMD3, GNRH1, MAP9, RNF213, HAO1, TLCD2, NADK, NR4A1, RNF215, NFKBID, FASTKD3, PSMB7, REPS2, MBD4, NPY, VPS29, PACS1, PHYH, TAF2, RIPOR1,
LGR6, HPGD, ANXA11, SNX10, SLC22A17, LTB, ZNF775, DLGAP1, TTC8, ARGLU1, SCUBE1, ZNF729, PHYHIP, APOBEC2, BUB3, SS18, TCF15, MEI4, NUP155, UTP3, ASAP2, TJP1, PCDH18, RNF114, ZEB2,
TMEM126A, SH3RF3, GPR19, KCNMB1, PAMR1, PRSS12, FLNC, CACNA1S, FBXL2, CHST10, SLC39A9, ACKR2, THRB, NEU4, PREP, PCGF2, TBXA2R, RCOR2, ZNF672, EVC, MED24, ZMAT2, PHF7, CENPK, CKMT2,
PTX4, ZFYVE27, GLI2, BTBD10, TEAD4, ASAH1, GRB14, TMEM64, DEPDC1, SENP2, ANGPTL4, PLCG1, PPP1R37, CALR3, EGFL6, OR2AG1, RNASEL, TNFRSF19, CDHR1, GRM3, HMCN1, PAF1, PRDM15, WNT5B, TMEM240,
EPOP, TLX2, LMTK2, DNTT, GZMH, P3H2, KCNH3, RALY, RPS6KA4, FBXL16, RABIF, KIAA0319, SLC66A1, SLC25A41, PFKL, SPRED2, RPGRIP1, COA8, PPIG, GNPTAB, MMRN1, RASL12, TSHR, MAGEB5, TCN2,
ADAMTS6, LDB2, SLC67A2, TARBP2, ADAMTS9, NSG2, LOC102723899, PEX12, PKNOX2, ZFP28, PIGC, DGKD, CRAMP1, STAT2, SPMIP8, B3GALT1, ACOT4, HLA-DQA1, CCL1, NECTIN3, CACNB3, DESI2, YBX1, FAM110D, ATF6,
TSPEAR, CRMP1, RTN4R, PRSS21, RNF20, DNAJC5G, CDC42SE2, NSUN4, TMEM222, LHFPL2, WNT7B, CCDC110, RHOV, MRFAP1, F2RL2, SLC16A3, LASP1, ZPR1, ZNF444, EPHB6, ZNF664, LPCAT4, HMGN1, RMDN3, ABCB11,
WBP11, H4C16, SERPINA12, NR0B2, CLCF1, RTN4IP1, FBXO48, LRRC73, ZFTA, SERPINF2, ZNF496, CBFA2T2, HOXD1, GCAT, URM1, RHOH, DDN, DCSTAMP, RIPOR3, TPGS2, ZNF560, TNFSF8, OR1I1, PPFIA2, MYBPC1,
UNC45A, QPCTL, EMP2, FAT3, IFT54, KNTC1, DDX28, GPR171, ACAP2, ZNF383, IQCE, TRIM21, DNASE1L1, SMARCAD1, CAMKK1, SF3B5, CDYL2, RAD51, LSM10, SMAD2, PLEK, CLPSL2, SLC9B1, RNF103, SLC67A1,
JPH4, BBS1, BANK1, ZKSCAN2, TYW5, KLHL2, RASA2, CRYBG3, TEX9, C2CD5

Low expression (144):
CYP1A2, KIF9, HOATZ, OSBPL6, UBP1, FCGBP, CCND3, VSIG8, HTR4, DELE1, CHST3, TTC21A, TCP11L1, SUN5, LOC100505478, CD55, MASTL, TOP3A, LETM2, CLTB, ALX1, SLITRK6, ACTA1, CYS1, H2BC10,
ZFP92, SIGLEC9, LOC100130301, PDLIM2, TOPBP1, ADCY6, CCR7, RPS20, NKAIN1, SLC38A4, CARHSP1, GATA2, PNMT, GGACT, KCTD5, LGALS4, MAB21L1, SMG9, FMC1, TIMP4, CDKN2D, CLEC6A, ESRP2, NHS, GOLIM4,
FETUB, LRPPRC, TMEM120A, C8orf82, SDR9C7, PHF10, BOLA3, CRBN, NAAA, CHRM2, PHOX2B, SLC7A13, SDSL, DSG2, FBN2, PDK3, PHGDH, SYTL5, MOB2, BORA, WNT10B, LIAS, DOCK10, TRAF7, DAP,
HSD3B2, MAN2A2, FAM199X, YIPF6, FOXP3, ITGB4, SECISBP2, HS6ST3, RABL2A, WASF3, METTL6, RHOG, LKAAEAR1, HPS3, RPS24, TMEM213, ANLN, LAMA1, CDKL3, MCAM, P2RX4, LCP1, TCF19, ITPRIPL1, MDFI,
NEU2, SLC25A12, RGS3, SHISAL2B, DPYSL4, DCUN1D1, DCAF12L2, TMT1B, SCX, NSMAF, FLYWCH2, OLFML2B, GMPR2, MED4, SIAH3, HOOK3, PARD6A, RTP4, KCNJ1, ITGAX, NR1H3, IAH1, FAM149B1, GOSR1, TMEM208,
MEX3A, GEM, KAT2B, FRRS1, BMAL2, ZBTB43, MYBL1, HEMK2, CENATAC, PRIMPOL, ZC3H8, CCDC137, RIDA, PKP1, DDX31, MAP3K8, TMED1, GUCY2F, C2CD2

Gene list: Orbital area, medial part, layer 1
